ganglioside binding
Homo sapiens, miEAA, miRPathDB GO Molecular function mature

microRNAs (1):
- hsa-miR-6870-5p
